Organism: Bos taurus
Source: Gene Ontology annotations
Aspect: biological process
Evidence codes: IEA electronic annotation

Genes annotated directly (1):
- PCBP1 (poly(rC) binding protein 1): involved in, IEA

GO term: viral RNA genome replication
The replication of a viral RNA genome.
Identifier: GO:0039694
Parent terms: is a viral genome replication; is a RNA biosynthetic process
